Set: Killing mechanisms
Species: Homo sapiens
Database: Harmonizome dataset Reactome Pathways 2024
Link: https://reactome.org/PathwayBrowser/#/R-HSA-9664420
Set type: pathway
Association: protein-pathway associations from curated pathways
Measurement: association by literature curation

Genes (12):
- DVL1 (dishevelled segment polarity protein 1)
- RAC1 (Rac family small GTPase 1)
- CYBA (cytochrome b-245 alpha chain)
- DVL3 (dishevelled segment polarity protein 3)
- FZD7 (frizzled class receptor 7)
- NOX1 (NADPH oxidase 1)
- DVL2 (dishevelled segment polarity protein 2)
- JUN (Jun proto-oncogene, AP-1 transcription factor subunit)
- MAPK8 (mitogen-activated protein kinase 8)
- NOXO1 (NADPH oxidase organizer 1)
- WNT5A (Wnt family member 5A)
- NOXA1 (NADPH oxidase activator 1)
